# cranial suture morphogenesis

Organism: Rattus norvegicus
Source: Gene Ontology annotations
Aspect: biological process
Evidence codes: IEP expression pattern; ISO sequence orthology

The process in which any suture between cranial bones is generated and organized.

Genes annotated directly (2):
- Igf1 (insulin-like growth factor 1): involved in, IEP PMID:10597685
- Twist1 (twist family bHLH transcription factor 1): acts upstream of or within, ISO | involved in, ISO

Genes annotated directly: acts upstream of or within, ISO (4):
Bmp4 Insig1 Fgf4 Insig2

Further genes annotated to more specific terms (6):
- Msx2 (msh homeobox 2)
- Gli3 (GLI family zinc finger 3)
- Fgfr2 (fibroblast growth factor receptor 2)
- Tgfb1 (transforming growth factor, beta 1)
- Tgfb2 (transforming growth factor, beta 2)
- Tgfb3 (transforming growth factor, beta 3)

Identifier: GO:0060363
Parent terms: is a craniofacial suture morphogenesis
Child terms with annotated genes: frontal suture morphogenesis (5); coronal suture morphogenesis (1); lambdoid suture morphogenesis (1); sagittal suture morphogenesis (1)
